Gene set: Sphingosine
Organism: Homo sapiens
Source: Harmonizome dataset HMDB Metabolites of Enzymes
Set type: metabolite
Association: protein-metabolite associations by manual literature curation
Measurement: association by literature curation
A sphing-4-enine in which the double bond is trans. (Chemical Entities of Biological Interest Ontology, CHEBI_16393)
Link: http://www.hmdb.ca/metabolites/HMDB00252

Genes (62):
- ACER1 (alkaline ceramidase 1)
- ACER2 (alkaline ceramidase 2)
- ASAH1 (N-acylsphingosine amidohydrolase 1)
- ASAH2 (N-acylsphingosine amidohydrolase 2)
- ASAH2B (N-acylsphingosine amidohydrolase 2B)
- B3GALT5 (beta-1,3-galactosyltransferase 5)
- B3GNT5 (UDP-GlcNAc:betaGal beta-1,3-N-acetylglucosaminyltransferase 5)
- CD1A (CD1a molecule)
- CD1B (CD1b molecule)
- CD1C (CD1c molecule)
- CD1D (CD1d molecule)
- CD1E (CD1e molecule)
- CERS1 (ceramide synthase 1)
- CERS2 (ceramide synthase 2)
- CERS3 (ceramide synthase 3)
- CERS4 (ceramide synthase 4)
- CERS5 (ceramide synthase 5)
- CERS6 (ceramide synthase 6)
- CPTP (ceramide-1-phosphate transfer protein)
- GBA2 (glucosylceramidase beta 2)
- GBGT1 (globoside alpha-1,3-N-acetylgalactosaminyltransferase 1 (FORS blood group))
- GLTP (glycolipid transfer protein)
- GLTPD2 (glycolipid transfer protein domain containing 2)
- GM2A (ganglioside GM2 activator)
- GPAA1 (glycosylphosphatidylinositol anchor attachment 1)
- GPR6 (G protein-coupled receptor 6)
- LBP (lipopolysaccharide binding protein)
- NPC2 (NPC intracellular cholesterol transporter 2)
- PIGA (phosphatidylinositol glycan anchor biosynthesis class A)
- PIGB (phosphatidylinositol glycan anchor biosynthesis class B)
- PIGC (phosphatidylinositol glycan anchor biosynthesis class C)
- PIGF (phosphatidylinositol glycan anchor biosynthesis class F)
- PIGG (phosphatidylinositol glycan anchor biosynthesis class G (EMM blood group))
- PIGH (phosphatidylinositol glycan anchor biosynthesis class H)
- PIGK (phosphatidylinositol glycan anchor biosynthesis class K)
- PIGL (phosphatidylinositol glycan anchor biosynthesis class L)
- PIGM (phosphatidylinositol glycan anchor biosynthesis class M)
- PIGN (phosphatidylinositol glycan anchor biosynthesis class N)
- PIGO (phosphatidylinositol glycan anchor biosynthesis class O)
- PIGP (phosphatidylinositol glycan anchor biosynthesis class P)
- PIGQ (phosphatidylinositol glycan anchor biosynthesis class Q)
- PIGS (phosphatidylinositol glycan anchor biosynthesis class S)
- PIGT (phosphatidylinositol glycan anchor biosynthesis class T)
- PIGU (phosphatidylinositol glycan anchor biosynthesis class U)
- PIGV (phosphatidylinositol glycan anchor biosynthesis class V)
- PIGW (phosphatidylinositol glycan anchor biosynthesis class W)
- PIGX (phosphatidylinositol glycan anchor biosynthesis class X)
- PIGY (phosphatidylinositol glycan anchor biosynthesis class Y)
- PIGZ (phosphatidylinositol glycan anchor biosynthesis class Z (Gwada blood group))
- PLEKHA8 (pleckstrin homology domain containing A8)
- PLEKHA8P1 (pleckstrin homology domain containing A8 pseudogene 1)
- PLPP1 (phospholipid phosphatase 1)
- PLPP2 (phospholipid phosphatase 2)
- PLPP3 (phospholipid phosphatase 3)
- S1PR1 (sphingosine-1-phosphate receptor 1)
- S1PR2 (sphingosine-1-phosphate receptor 2)
- S1PR3 (sphingosine-1-phosphate receptor 3)
- S1PR4 (sphingosine-1-phosphate receptor 4)
- S1PR5 (sphingosine-1-phosphate receptor 5)
- SGPP2 (sphingosine-1-phosphate phosphatase 2)
- SPHK1 (sphingosine kinase 1)
- SPHK2 (sphingosine kinase 2)
